Disease: autosomal recessive intellectual developmental disorder 56
Species: Rattus norvegicus
Database: Rat Genome Database disease ontology annotations
Description: An autosomal recessive intellectual developmental disorder that has material basis in homozygous mutation in the ZC3H14 gene on chromosome 14q31.
Identifier: DOID:0081217
Synonyms: INTELLECTUAL DISABILITY, AUTOSOMAL RECESSIVE 56; Mental Retardation, Autosomal Recessive 56; MRT56; ZC3H14-RELATED CONDITION
Parent terms: is a autosomal recessive intellectual developmental disorder
Evidence codes: ISO sequence orthology

Genes annotated directly (1):
- Zc3h14 (zinc finger CCCH type containing 14): ISO from OMIM; ISO from ClinVar PMID:25741868
